# TCF7L1 (transcription factor 7 like 1)

Organism: Homo sapiens
Source: ChEA3 tissue library, brain
Content: genes co-expressed with the factor in samples of this tissue

Co-expressed genes (300):
IGF2BP1, IGDCC3, GLI3, RPLP0, RPS3, HMGB2, EZH2, SOX3, RP11-397K18.1, RP4-630C24.1, RP11-762N20.1, IGKV6D-41, RP11-357E16.1, OR5H5P, RP5-1014O16.1, LA16C-2F2.5, RP11-616M22.10, DUX4L12, RP11-317O24.3, RP11-265D20.1, RP5-1014O16.9, DBET, RPL23AP54, RP11-616M22.9, KRTAP10-13P,
OR2A41P, RP11-359P14.3, IGLVVI-25-1, RP11-485B17.3, AC151960.1, CTD-2206N4.1, AC114755.2, RP11-38O23.7, RP11-552J9.13, POLR2LP1, USP9YP15, AC009121.1, AC009237.13, IGLJ6, RP11-138A23.1, CT476828.1, CT476828.10, CT476828.12, CT476828.13, CT476828.14, CT476828.16, CT476828.17, CT476828.18, CT476828.19, CT476828.2,
CT476828.23, CT476828.24, CT476828.25, CT476828.3, CT476828.4, CT476828.6, CT476828.9, RP5-891H21.1, AC015818.6, TAAR7P, IGLC4, IGHVII-78-1, RP11-864G5.7, RP11-1113L8.7, RP11-539E17.3, RP5-1014O16.10, ELOCP15, ELOCP8, ZNF736P4Y, RP13-77O11.8, SSX15P, IGHV1-68, RP11-163I18.2, AC003958.6, RP5-1021I20.7,
CTD-2526L21.2, USP9YP33, IGLJ4, RP11-1437A8.2, RP11-147B8.3, RP1-43O17.2, IGHJ1P, AC005042.1, AC006499.9, AC008622.1, AC010518.2, AC011380.1, AC012363.1, AC016734.1, AC022210.1, AC026449.1, AC055866.1, AC063956.1, AC063956.2, AC069499.1, AC073130.2, AC098784.1, AC104581.1, AC105009.1, AL135842.1,
AL138751.1, AL158839.1, AL162426.1, AL356135.1, AP001888.1, CH17-184J24.5, CR759815.1, CR847794.1, CT476828.15, CT476828.7, CT476828.8, GU182339.12, GU182339.6, GU182343.5, GU182347.12, GU182352.6, GU182354.3, GU182354.5, GU182358.3, IGHD1-1, IGHD1-14, IGHD1-20, IGHD1-26, IGHD1-7, IGHD1OR15-1A,
IGHD1OR15-1B, IGHD2-15, IGHD2-2, IGHD2-21, IGHD2-8, IGHD3-16, IGHD3-22, IGHD3-3, IGHD3-9, IGHD4-11, IGHD4-17, IGHD4-23, IGHD4-4, IGHD4OR15-4A, IGHD4OR15-4B, IGHD5-12, IGHD5-18, IGHD5-24, IGHD5-5, IGHD5OR15-5A, IGHD5OR15-5B, IGHD6-13, IGHD6-19, IGHD6-25, IGHD6-6,
IGHD7-27, IGHVIII-22-2, MICG, NMTRS-TGA3-1, RP1-66C13.2, RP11-145M9.2, RP11-157B13.10, RP11-324E6.8, RP11-467N20.8, RP4-655C5.7, RP6-166C19.18, RP6-166C19.23, TEX28P1, TEX28P2, TRBD1, TRDD1, TRDD2, TRDD3, USP9YP24, VN1R105P, WI2-1043J20.1, XXBAC-BCX105G6.11, ZNF736P12Y, GU182353.5, GU182355.5,
RP11-564H18.1, IGLV3-30, IGHD2OR15-2A, IGHD2OR15-2B, RP11-467N20.11, GU182360.3, CTD-3216D2.4, ELOCP12, ELOCP6, RP11-395E19.5, RP11-31A23.1, KRT18P53, RP11-586K12.7, AL049872.1, RP11-373F14.1, CH17-184J24.3, CH17-184J24.4, CH17-220P3.1, CH17-220P3.2, CH17-220P3.3, RP11-413N13.1, AC018902.1, REXO1L9P, TSPY16P, RP11-453N3.7,
AC007322.5, RP5-862K6.4, RP11-429G17.2, IGHVII-67-1, TRBJ2-1, AC009969.1, RP11-196I18.2, IGKV2-36, RFPL4AP7, CH17-60O17.1, TSPY21P, TSPY18P, TSPY19P, AC013268.4, RP11-468N14.3, MTND1P1, RP11-651H2.1, ELOCP35, AC078974.2, RP11-434J24.3, RBMY2UP, IGHVIII-26-1, RP11-552E4.4, LL22NC03-102D1.16, IGHVII-65-1,
RP11-373F14.2, LL22NC03-84E4.13, IGHV1-14, AC010518.3, RPL35AP12, RP11-443C10.3, IGHVIII-67-3, RP6-166C19.17, RP6-166C19.20, RPL37P21, IGHV3-65, ZYXP1, IGKV2D-36, RP13-77O11.11, AP000350.8, RP11-790L1.3, KRTAP9-10P, IGHJ2P, RP11-726G23.6, CDY2B, HSFY7P, HSFY8P, IGKV1OR2-11, IGKV1OR2-9, NDUFB2P1,
LCE3B, RP11-575M4.1, RP1-81D8.6, RP11-56L13.6, IGKV2-4, MTND2P3, RAB9AP1, RAB9AP3, RP11-313I2.6, IGHV1OR16-2, RP11-736K12.1, RP11-390C19.1, RP11-677O4.5, RP11-432M8.4, AC010086.5, ZNF736P2Y, CH17-60O17.6, RP11-468N14.8, RP5-1004I9.2, RP11-32B5.4, KRTAP9-11P, RP11-510N19.3, CT47A6, AC006070.12, RP11-118E9.1,
RP11-373D7.1, PRR20FP, GU182338.2, HPRT1P3, RP11-417P24.1, RP11-408E5.8, RP1-249C1.1, RP11-473E1.1, CTD-2331H12.9, RP11-366N18.5, REXO1L4P, PLCE1P1, AC010184.1, RP1-300I2.3, AC010655.1, SSX14P, RP13-34L8.7, RFPL4AP5, DUX4L1, DUX4L2, DUX4L3, DUX4L5, DUX4L6, DASS-397D15.5, RP11-27G13.5
